# GO0045740 positive regulation of dna replication

Organism: Homo sapiens
Source: miEAA, miRWalk GO mature

microRNAs (109):
- hsa-miR-101-3p
- hsa-miR-106b-3p
- hsa-miR-93-5p
- hsa-miR-301b-3p
- hsa-miR-423-3p
- hsa-miR-146a-5p
- hsa-miR-99a-5p
- hsa-miR-7-1-3p
- hsa-miR-34c-5p
- hsa-miR-100-5p
- hsa-miR-29b-3p
- hsa-miR-376a-3p
- hsa-miR-324-5p
- hsa-miR-615-3p
- hsa-miR-30a-5p
- hsa-miR-326
- hsa-miR-216a-5p
- hsa-miR-497-5p
- hsa-miR-335-5p
- hsa-miR-223-3p
- hsa-miR-145-5p
- hsa-miR-137-3p
- hsa-miR-181a-5p
- hsa-miR-200c-3p
- hsa-miR-10a-5p
- hsa-miR-138-5p
- hsa-miR-23a-5p
- hsa-miR-7-5p
- hsa-miR-124-3p
- hsa-miR-196a-5p
- hsa-let-7a-5p
- hsa-miR-204-5p
- hsa-miR-152-3p
- hsa-miR-30b-5p
- hsa-miR-1303
- hsa-miR-23b-3p
- hsa-miR-122-5p
- hsa-miR-542-5p
- hsa-miR-342-3p
- hsa-miR-125b-5p
- hsa-miR-128-3p
- hsa-miR-31-5p
- hsa-miR-331-3p
- hsa-miR-24-3p
- hsa-miR-133b
- hsa-miR-200a-3p
- hsa-miR-93-3p
- hsa-miR-15a-5p
- hsa-miR-181d-5p
- hsa-miR-383-5p
- hsa-miR-429
- hsa-miR-340-5p
- hsa-miR-3615
- hsa-miR-484
- hsa-miR-27a-3p
- hsa-miR-206
- hsa-miR-26b-5p
- hsa-miR-215-5p
- hsa-miR-133a-3p
- hsa-miR-200b-3p
- hsa-let-7d-5p
- hsa-miR-182-5p
- hsa-miR-146b-3p
- hsa-miR-34a-5p
- hsa-miR-143-3p
- hsa-miR-155-5p
- hsa-miR-26a-5p
- hsa-miR-106b-5p
- hsa-miR-140-5p
- hsa-miR-663a
- hsa-miR-181b-5p
- hsa-miR-130a-3p
- hsa-miR-92b-3p
- hsa-miR-376c-3p
- hsa-miR-224-5p
- hsa-miR-192-5p
- hsa-miR-421
- hsa-miR-449a
- hsa-miR-92a-3p
- hsa-miR-449b-5p
- hsa-miR-193b-3p
- hsa-miR-195-5p
- hsa-miR-222-3p
- hsa-miR-183-5p
- hsa-miR-320a-3p
- hsa-miR-34b-5p
- hsa-let-7b-5p
- hsa-miR-29c-3p
- hsa-miR-185-5p
- hsa-miR-194-5p
- hsa-miR-1226-3p
- hsa-miR-34b-3p
- hsa-miR-149-5p
- hsa-miR-199a-3p
- hsa-miR-652-3p
- hsa-miR-29a-3p
- hsa-miR-608
- hsa-miR-562
- hsa-miR-16-5p
- hsa-miR-141-3p
- hsa-let-7e-5p
- hsa-miR-769-5p
- hsa-miR-139-5p
- hsa-miR-25-3p
- hsa-miR-21-5p
- hsa-miR-330-3p
- hsa-miR-375-3p
- hsa-miR-1-3p
- hsa-miR-590-3p
